PEFLOXACIN
Homo sapiens, Probes & Drugs

Targets (13):
- ALDH1A1 (aldehyde dehydrogenase 1 family member A1): biochemical pActivity 4.58
- DRD3 (dopamine receptor D3): biochemical pActivity 5.44
- GYRA: inhibitor; drug target
- GYRB: inhibitor; drug target
- HPGD (15-hydroxyprostaglandin dehydrogenase): biochemical pActivity 4.7
- KDM4E (lysine demethylase 4E): biochemical pActivity 4.62
- KMT2A (lysine methyltransferase 2A): biochemical pActivity 5.05
- MEN1 (menin 1): biochemical pActivity 5.05
- PARC: inhibitor
- SKA: biochemical pActivity 4.82
- TOP2A (DNA topoisomerase II alpha): inhibitor
- TOP2B (DNA topoisomerase II beta): inhibitor
- TOPA: inhibitor
